# GOMF_NADPLUS_POLY_ADP_RIBOSYLTRANSFERASE_ACTIVITY

Organism: Homo sapiens
Source: MSigDB 2026.2.Hs, GO molecular function

NAD+ poly-ADP-ribosyltransferase activity

Members (23):
- PARP3 (poly(ADP-ribose) polymerase family member 3)
- PARP1 (poly(ADP-ribose) polymerase 1)
- ART5 (ADP-ribosyltransferase 5)
- SIRT2 (sirtuin 2)
- PARP10 (poly(ADP-ribose) polymerase family member 10)
- TNKS (tankyrase)
- ART4 (ADP-ribosyltransferase 4 (inactive) (Dombrock blood group))
- PARP11 (poly(ADP-ribose) polymerase family member 11)
- ART3 (ADP-ribosyltransferase 3 (inactive))
- SIRT4 (sirtuin 4)
- PARP9 (poly(ADP-ribose) polymerase family member 9)
- PARP4 (poly(ADP-ribose) polymerase family member 4)
- PARP14 (poly(ADP-ribose) polymerase family member 14)
- ART1 (ADP-ribosyltransferase 1)
- PARP2 (poly(ADP-ribose) polymerase 2)
- PARP12 (poly(ADP-ribose) polymerase family member 12)
- PARP6 (poly(ADP-ribose) polymerase family member 6)
- PARP8 (poly(ADP-ribose) polymerase family member 8)
- TIPARP (TCDD inducible poly(ADP-ribose) polymerase)
- TNKS2 (tankyrase 2)
- PARP16 (poly(ADP-ribose) polymerase family member 16)
- PARP15 (poly(ADP-ribose) polymerase family member 15)
- SIRT6 (sirtuin 6)

Exact source: GO:0003950
